GO term: protein secretion
Species: Caenorhabditis elegans
Database: Gene Ontology annotations
Description: The controlled release of proteins from a cell.
Identifier: GO:0009306
Parent terms: is a protein transport; is a secretion by cell; is a establishment of protein localization to extracellular region; is a protein localization to extracellular region
Child terms with annotated genes: Wnt protein secretion (2)
Aspect: biological process
Evidence codes: IBA biological aspect of ancestor; IMP mutant phenotype

Genes annotated directly (7):
- trpp-3 (Trafficking protein particle complex subunit 3 homolog): involved in, IMP (happens during WBls:0000050; has input col-19) PMID:12619137
- rab-8 (Ras-related protein Rab-8A): involved in, IMP PMID:16497226
- apg-1 (AP-1 complex subunit gamma): involved in, IMP PMID:16497226
- apt-9 (ADP-ribosylation factor-binding protein GGA1): involved in, IMP PMID:16497226
- tfg-1 (Protein tfg-1): involved in, IMP PMID:21478858
- rab-5 (small monomeric GTPase): involved in, IMP PMID:16497226
- ehbp-1 (EH domain-binding protein 1): involved in, IMP PMID:20573983

Genes annotated directly: involved in, IBA (5):
- ekl-6 (RTP1_C1 domain-containing protein)
- hrg-10 (DUF833-domain-containing protein)
- popl-7 (Protein kish)
- C34D4.4 (putative Golgi apparatus membrane protein-like protein C34D4.4)
- hrg-9 (Transport and Golgi organization protein 2 homolog)

Further genes annotated to more specific terms (2):
- mig-14 (Protein wntless homolog)
- mom-1 (Protein-serine O-palmitoleoyltransferase porcupine)
